Camurati-Engelmann disease 1
Homo sapiens, Alliance of Genome Resources disease annotations

An osteosclerosis characterized by the cortical thickening of the diaphyses of the long bones that has material basis in domain-specific heterozygous mutations in the transforming growth factor-beta-1 gene (TGFB1) on chromosome 19q13.

Identifier: DOID:0061229
Synonyms: CAEND1
Parent terms: is a autosomal dominant disease; is a Camurati-Engelmann disease
Evidence codes: IAGP association of genotype and phenotype

Associated genes (1):
- TGFB1 (transforming growth factor beta 1): implicated, IAGP
